Organism: Homo sapiens
Source: MSigDB 2026.2.Hs, GO biological process

Members (58):
- BPI (bactericidal permeability increasing protein)
- CALHM2 (calcium homeostasis modulator family member 2)
- CCL3 (C-C motif chemokine ligand 3)
- CD200 (CD200 molecule)
- CD74 (CD74 molecule)
- CEBPA (CCAAT enhancer binding protein alpha)
- CST7 (cystatin F)
- CX3CL1 (C-X3-C motif chemokine ligand 1)
- FAM76B (family with sequence similarity 76 member B)
- FCGR2B (Fc gamma receptor IIb)
- GPR137B (G protein-coupled receptor 137B)
- GRN (granulin precursor)
- HAVCR2 (hepatitis A virus cellular receptor 2)
- HSPD1 (heat shock protein family D (Hsp60) member 1)
- IL10 (interleukin 10)
- IL13 (interleukin 13)
- IL31RA (interleukin 31 receptor A)
- IL33 (interleukin 33)
- IL33R (interleukin 33 receptor)
- IL4R (interleukin 4 receptor)
- IL6 (interleukin 6)
- IRGM (immunity related GTPase M)
- JUND (JunD proto-oncogene, AP-1 transcription factor subunit)
- KARS1 (lysyl-tRNA synthetase 1)
- LBP (lipopolysaccharide binding protein)
- LDLR (low density lipoprotein receptor)
- LRFN5 (leucine rich repeat and fibronectin type III domain containing 5)
- LRRK2 (leucine rich repeat kinase 2)
- MCUB (mitochondrial calcium uniporter dominant negative subunit beta)
- MFHAS1 (multifunctional ROCO family signaling regulator 1)
- MIF (macrophage migration inhibitory factor)
- MIR130A (microRNA 130a)
- MIR142 (microRNA 142)
- MIR145 (microRNA 145)
- MMP8 (matrix metallopeptidase 8)
- MYO18A (myosin XVIIIA)
- NR1D1 (nuclear receptor subfamily 1 group D member 1)
- NR1H3 (nuclear receptor subfamily 1 group H member 3)
- PJA2 (praja ring finger ubiquitin ligase 2)
- PLA2G10 (phospholipase A2 group X)
- PLA2G4A (phospholipase A2 group IVA)
- PTPRC (protein tyrosine phosphatase receptor type C)
- SHPK (sedoheptulokinase)
- SLC7A2 (solute carrier family 7 member 2)
- SPACA3 (sperm acrosome associated 3)
- SPHK1 (sphingosine kinase 1)
- STAP1 (signal transducing adaptor family member 1)
- SYT11 (synaptotagmin 11)
- TAFA3 (TAFA chemokine like family member 3)
- THBS1 (thrombospondin 1)
- TLR4 (toll like receptor 4)
- TLR6 (toll like receptor 6)
- TNIP2 (TNFAIP3 interacting protein 2)
- TREM2 (triggering receptor expressed on myeloid cells 2)
- TTBK1 (tau tubulin kinase 1)
- VSIG4 (V-set and immunoglobulin domain containing 4)
- WNT5A (Wnt family member 5A)
- ZC3H12A (zinc finger CCCH-type containing 12A)

Gene list: GOBP_REGULATION_OF_MACROPHAGE_ACTIVATION
regulation of macrophage activation
Exact source: GO:0043030
